Organism: Homo sapiens
Source: miEAA, NPInter mature

microRNAs (46):
hsa-miR-619-3p, hsa-miR-514b-3p, hsa-miR-219a-1-3p, hsa-miR-630, hsa-miR-122-3p, hsa-miR-590-3p, hsa-miR-3120-3p, hsa-miR-553, hsa-miR-571, hsa-miR-545-3p, hsa-miR-7153-5p, hsa-miR-922, hsa-miR-4291, hsa-miR-548p, hsa-miR-942-5p, hsa-miR-34a-3p, hsa-miR-4318, hsa-miR-146b-3p, hsa-miR-383-5p, hsa-miR-361-3p, hsa-miR-147a, hsa-miR-3065-3p, hsa-miR-146a-3p, hsa-miR-943, hsa-miR-151a-3p,
hsa-miR-2114-3p, hsa-miR-4256, hsa-miR-513c-5p, hsa-miR-142-3p, hsa-miR-892a, hsa-miR-3152-3p, hsa-miR-522-3p, hsa-miR-2115-3p, hsa-miR-643, hsa-miR-382-3p, hsa-miR-141-3p, hsa-miR-223-3p, hsa-miR-555, hsa-miR-340-3p, hsa-miR-483-3p, hsa-miR-1269a, hsa-miR-887-3p, hsa-miR-5590-3p, hsa-miR-3149, hsa-miR-374a-3p, hsa-miR-3145-3p

microRNA set: LUC7L
